sinus venosus
Danio rerio, ZFIN single-gene phenotypes, by affected structure or process

Heart region collecting blood from the paired common cardinal veins and delivering to the atrium. One of four components of the heart. The sinus venosus also acts as a pacemaker and is the first to contract.

Identifier: ZFA:0000154
Synonyms: inflow tract
Parent terms: is a anatomical entity; is a multi-tissue structure; part of heart
Aspect: zebrafish anatomy

Genes whose perturbation gives this phenotype (22):
- adgrg6 (adhesion G protein-coupled receptor G6): (increased accumulation blood) AB + MO2-adgrg6 ZDB-PUB-131105-10; (increased accumulation blood) AB + MO4-adgrg6 ZDB-PUB-131105-10; (increased accumulation blood) AB + MO5-adgrg6 ZDB-PUB-131105-10
- birc5b (baculoviral IAP repeat containing 5b): (decreased functionality) WT + MO1-birc5b ZDB-PUB-090330-14; (increased accumulation blood) WT + MO1-birc5b ZDB-PUB-090330-14
- ccm2l (CCM2 like scaffold protein): (dilated) TU + MO2-ccm2l ZDB-PUB-130129-1; (dilated) TU + MO1-ccm2l ZDB-PUB-130129-1
- cdh5 (cadherin 5): (increased accumulation blood) AB + MO5-cdh5 ZDB-PUB-100126-18
- csrp3 (cysteine and glycine rich protein 3): (increased accumulation blood) WT + MO2-csrp3 ZDB-PUB-091023-12
- desma (desmin a): (increased accumulation blood) WT + MO1-desma ZDB-PUB-091023-12
- id4 (inhibitor of DNA binding 4): (mislocalised) id4<bns18/bns18> ZDB-PUB-160220-8
- ilk (integrin linked kinase): (increased accumulation blood) WT + MO1-ilk ZDB-PUB-091023-12
- isl1a (ISL LIM homeobox 1a): (absent) isl1a<sa29/sa29>; s883Tg ZDB-PUB-170121-4; (absent) WT + MO2-isl1a ZDB-PUB-180124-10
- krit1 (KRIT1 ankyrin repeat containing): (dilated) TU + MO1-krit1 ZDB-PUB-130129-1
- leo1 (LEO1 component of Paf1/RNA polymerase II complex): (collapsed) leo1<la1186/la1186> ZDB-PUB-100302-4
- lmna (lamin A): (increased accumulation blood) WT + MO1-lmna ZDB-PUB-091023-12
- myzap (myocardial zonula adherens protein): (increased accumulation blood) WT + MO2-myzap ZDB-PUB-100126-12
- nr2f1a (nuclear receptor subfamily 2, group F, member 1a): (smooth muscle cell proliferative) nr2f1a<ci1017/ci1017> (AB/TL) ZDB-PUB-230908-61; (smooth muscle cell increased amount) nr2f1a<ci1017/ci1017> (AB/TL) ZDB-PUB-230908-61; (muscle increased thickness) nr2f1a<ci1017/ci1017> (AB/TL) ZDB-PUB-230908-61; 1 more
- prrx1a (paired related homeobox 1a): (absent) in2Tg + MO2-prrx1a ZDB-PUB-170908-5; (absent) AB + MO2-prrx1a ZDB-PUB-170908-5
- sgcd (sarcoglycan, delta (dystrophin-associated glycoprotein)): (increased accumulation blood) WT + MO5-sgcd ZDB-PUB-091023-12
- shox2 (shox homeobox 2): (hypoplastic) WT + MO1-shox2 ZDB-PUB-070330-25; (myocardium poorly differentiated) WT + MO1-shox2 ZDB-PUB-070330-25; (hypoplastic) WT + MO2-shox2 ZDB-PUB-070330-25; 1 more
- slc2a10 (solute carrier family 2 member 10): (increased accumulation blood) AB + MO2-slc2a10 ZDB-PUB-111129-35
- smyd2a (SET and MYND domain containing 2a): (edematous) WT + MO1-smyd2a ZDB-PUB-120727-22; (edematous) WT + MO2-smyd2a ZDB-PUB-120727-22; (edematous) WT + MO2-smyd2a ZDB-PUB-121016-26; 1 more
- tcap (titin-cap (telethonin)): (increased accumulation blood) WT + MO1-tcap ZDB-PUB-091023-12
- tpm4a (tropomyosin 4a): (increased accumulation blood) WT + MO5-tpm4a ZDB-PUB-091023-12
- vcla (vinculin a): (increased accumulation blood) WT + MO1-vcla ZDB-PUB-091023-12
